Drug-Induced Dyskinesia
Rattus norvegicus, Rat Genome Database disease ontology annotations

Abnormal movements, including HYPERKINESIS; HYPOKINESIA; TREMOR; and DYSTONIA, associated with the use of certain medications or drugs. Muscles of the face, trunk, neck, and extremities are most commonly affected. Tardive dyskinesia refers to abnormal hyperkinetic movements of the muscles of the face, tongue, and neck associated with the use of neuroleptic agents (see ANTIPSYCHOTIC AGENTS). (Adams et al., Principles of Neurology, 6th ed, p1199)

Identifier: DOID:9008394
Synonyms: Drug-Induced Dyskinesias; Medication Induced Dyskinesia
Parent terms: is a toxic encephalopathy; is a Drug-Related Side Effects and Adverse Reactions; is a Dyskinesias
Child terms with annotated genes: Tardive Dyskinesia (3)
Evidence codes: HEP high-throughput expression pattern; IDA direct assay; IEP expression pattern; IMP mutant phenotype; ISO sequence orthology

Genes annotated directly (31):
- Comt (catechol-O-methyltransferase): IMP PMID:16437585
- Gch1 (GTP cyclohydrolase 1): ISO from CTD PMID:15659429
- Rgs4 (regulator of G-protein signaling 4): treatment, IMP PMID:24969021
- Gdnf (glial cell derived neurotrophic factor): ISO from CTD PMID:11168568
- Drd3 (dopamine receptor D3): ISO from CTD PMID:20945430
- Mtor (mechanistic target of rapamycin kinase): treatment, IMP PMID:23938307
- Grk6 (G protein-coupled receptor kinase 6): IMP PMID:20410529
- Gsk3b (glycogen synthase kinase 3 beta): treatment, IMP PMID:26997328
- Pdyn (prodynorphin): ISO from CTD PMID:21737418 | severity, HEP PMID:21737418 | treatment, IEP PMID:10869049; IEP PMID:17884291
- Abat (4-aminobutyrate aminotransferase): IMP PMID:6445277; IMP PMID:7740056
- Cck (cholecystokinin): ISO from CTD PMID:2320253
- Drd1 (dopamine receptor D1): ISO from CTD PMID:10858612
- Htr1a (5-hydroxytryptamine receptor 1A): IMP PMID:21352823
- Cat (catalase): ISO from CTD PMID:19109989
- Cacna1d (calcium voltage-gated channel subunit alpha1 D): IMP PMID:18947822
- Ppp1r1b (protein phosphatase 1, regulatory (inhibitor) subunit 1B): treatment, IDA PMID:27771532
- Homer1 (homer scaffold protein 1): ISO from CTD PMID:24126708
- Rela (RELA proto-oncogene, NF-kB subunit): IEP PMID:18590723
- Glul (glutamate-ammonia ligase): IDA PMID:6445277
- Penk (proenkephalin): IEP PMID:20456008; ISO from CTD PMID:9767399 | disease progression, IEP PMID:26113400 | treatment, IEP PMID:10869049
- Gad1 (glutamate decarboxylase 1): ISO from CTD PMID:9767399
- Dbn1 (drebrin 1): IEP PMID:23241013
- Rgs9 (regulator of G-protein signaling 9): ISO from CTD PMID:18160641
- Egr1 (early growth response 1): IEP PMID:22153973
- Mapt (microtubule-associated protein tau): treatment, IDA PMID:25511986
- Drd2 (dopamine receptor D2): IDA PMID:18707801; ISO from CTD PMID:10534246
- Cyp2d4 (cytochrome P450, family 2, subfamily d, polypeptide 4): ISO PMID:1673290
- Ddc (dopa decarboxylase): IEP PMID:20232137
- Fosb (FosB proto-oncogene, AP-1 transcription factor subunit): ISO from CTD PMID:17219962
- Th (tyrosine hydroxylase): ISO from CTD PMID:15659429
- Rasgrf1 (RAS protein-specific guanine nucleotide-releasing factor 1): ISO from CTD PMID:21115823

Further genes annotated to more specific terms (2):
Cyp1a2, Sod2
